Organism: Homo sapiens
Source: Orphanet rare diseases and associated genes

Associated genes (1):
- LMNA (lamin A/C): disease-causing germline mutation(s), PMID:23666920

Disease: LMNA-related cardiocutaneous progeria syndrome
LMNA-related cardiocutaneous progeria syndrome is a rare, genetic, premature aging syndrome characterized by adulthood-onset cutaneous manifestations that result in a prematurely aged appearance (i.e. premature thinning and graying of scalp hair, loss of subcutaneous fat, tightening of skin) associated with prominent cardiovascular manifestations, such as accelerated atherosclerosis, calcific valve disease, and cardiomyopathy. Patients present loss of eyebrows and eyelashes in childhood and have a predisposition to develop malignancies.
Identifier: ORPHA:363618
Parent terms: is a Rare cardiac disease; is a Premature aging; is a Rare genetic cardiac disease; is a Laminopathy with premature aging
